L-aspartate catabolic process
Canis lupus familiaris, Gene Ontology annotations

The chemical reactions and pathways resulting in the breakdown of L-aspartate.

Identifier: GO:0006533
Synonyms: aspartate breakdown; aspartate catabolism; aspartate degradation
Parent terms: is a aspartate metabolic process; is a amino acid catabolic process; is a dicarboxylic acid catabolic process; is a proteinogenic amino acid catabolic process
Aspect: biological process
Evidence codes: IBA biological aspect of ancestor; IEA electronic annotation

Genes annotated directly (4):
- ASS1 (argininosuccinate synthase 1): involved in, IEA
- DDO (D-aspartate oxidase): involved in, IEA
- GOT1 (glutamic-oxaloacetic transaminase 1): involved in, IEA
- GOT2 (glutamic-oxaloacetic transaminase 2): involved in, IBA; IEA
